# pre-B cell differentiation

Organism: Mus musculus
Source: Gene Ontology annotations
Aspect: biological process
Evidence codes: IGI genetic interaction; IMP mutant phenotype; ISO sequence orthology

The process in which a precursor cell type acquires the specialized features of a pre-B cell. Pre-B cells follow the pro-B cell stage of immature B cell differentiation and undergo rearrangement of heavy chain V, D, and J gene segments.

Genes annotated directly (11):
- Atp11c (ATPase, class VI, type 11C): involved in, IMP PMID:21423173
- Cd24a (CD24a antigen): acts upstream of or within, IMP (results in acquisition of features of immature B cell) PMID:7795661; IMP (results in acquisition of features of immature B cell) PMID:9028339
- Cfb (complement factor B): involved in, ISO
- Foxp1 (forkhead box P1): acts upstream of or within, IMP PMID:16819554
- Lrrc8a (leucine rich repeat containing 8A VRAC subunit A): involved in, IMP PMID:14660746
- Mir17 (microRNA 17): acts upstream of or within, IGI with Mir18 (results in acquisition of features of precursor B cell) PMID:18329372; IGI with Mir20a (results in acquisition of features of precursor B cell) PMID:18329372; IGI with Mir19a (results in acquisition of features of precursor B cell) PMID:18329372; IGI with Mir19b-1 (results in acquisition of features of precursor B cell) PMID:18329372; 1 more
- Mir18 (microRNA 18): acts upstream of or within, IGI with Mir20a (results in acquisition of features of precursor B cell) PMID:18329372; IGI with Mir19a (results in acquisition of features of precursor B cell) PMID:18329372; IGI with Mir17 (results in acquisition of features of precursor B cell) PMID:18329372; IGI with Mir19b-1 (results in acquisition of features of precursor B cell) PMID:18329372; 1 more
- Mir19a (microRNA 19a): acts upstream of or within, IGI with Mir18 (results in acquisition of features of precursor B cell) PMID:18329372; IGI with Mir20a (results in acquisition of features of precursor B cell) PMID:18329372; IGI with Mir17 (results in acquisition of features of precursor B cell) PMID:18329372; IGI with Mir19b-1 (results in acquisition of features of precursor B cell) PMID:18329372; 1 more
- Mir19b-1 (microRNA 19b-1): acts upstream of or within, IGI with Mir18 PMID:18329372; IGI with Mir20a PMID:18329372; IGI with Mir19a PMID:18329372; IGI with Mir17 PMID:18329372; 1 more
- Mir20a (microRNA 20a): acts upstream of or within, IGI with Mir18 (results in acquisition of features of precursor B cell) PMID:18329372; IGI with Mir19a (results in acquisition of features of precursor B cell) PMID:18329372; IGI with Mir17 (results in acquisition of features of precursor B cell) PMID:18329372; IGI with Mir19b-1 (results in acquisition of features of precursor B cell) PMID:18329372; 1 more
- Mir92-1 (microRNA 92-1): acts upstream of or within, IGI with Mir18 (results in acquisition of features of precursor B cell) PMID:18329372; IGI with Mir20a (results in acquisition of features of precursor B cell) PMID:18329372; IGI with Mir19a (results in acquisition of features of precursor B cell) PMID:18329372; IGI with Mir17 (results in acquisition of features of precursor B cell) PMID:18329372; 1 more

Further genes annotated to more specific terms (4):
Atm Ighm Rag1 Rag2

Identifier: GO:0002329
Synonyms: pre-B lymphocyte differentiation
Parent terms: is a immature B cell differentiation
Child terms with annotated genes: pre-B cell allelic exclusion (4)
